# Epithelial cells

Organism: Mus musculus
Source: PanglaoDB
Organ: Epithelium
Germ layer: Mesoderm

Canonical markers (10):
- Epcam (epithelial cell adhesion molecule)
- Krt14 (keratin 14)
- Cldn1 (claudin 1)
- Krt13 (keratin 13)
- Cdh1 (cadherin 1)
- Anpep (alanyl aminopeptidase, membrane)
- Scgb1a1 (secretoglobin, family 1A, member 1)
- Ocln (occludin)
- Krt7 (keratin 7)
- Muc1 (mucin 1, transmembrane)

Other markers (117):
Scnn1b, Sfrp5, Cdkl1, Bmi1, Scnn1g, Psca, Aqp3, Sec23b, Pla2g4a, Ceacam1, St6gal1, Paqr5, Itga4, Kif20b, Phgr1, Ctse, Cdkn2a, Hirip3, Itgal, Kif15, Itga1, Gabrp, Krt16, Ivl, Il1r1,
Vsig2, Alox15, Muc13, Ggt1, Krt5, Exo1, Slc46a2, Ehf, Muc17, Dgat2, Lypd8, Kap, Dkk3, Sptssb, Ltf, Tstd1, Plekhs1, Rnf128, Thrsp, Prss32, Ckap2l, Incenp, Klk1, Itpr2, Ect2,
Zfp42, Muc5ac, Muc16, Cdh3, Cxcl17, Nrp2, Sfn, Apoa1, Ager, Cryba1, Brca1, Guca2a, Gpa33, Ttr, Elf3, Fermt1, Cd2, Cxcl10, Sprr2a1, Fam3d, Pigr, Defb1, Krt15, Prom1, Foxa1,
Tspan8, Rai14, Saa3, Sycn, Lgals4, Scnn1a, Itgb4, Prc1, Bok, Msx1, Selenbp1, Nkd1, Agr2, Anln, Zfp704, Hbegf, P2rx7, Pgr, Fzd6, F5, Zfp322a, Icam1, Tspan1, Itga5, Prg4,
Kif23, Klk10, Ccl20, Tm4sf20, Sprr1b, Slc25a48, Dlx5, Itga2, Hmmr, Krt1, Ckap2, Gata2, Mecom, Krt2, Fmo5, Ceacam5, Emilin2
